Organism: Drosophila melanogaster
Source: Alliance of Genome Resources disease annotations
Evidence codes: IEA electronic annotation

Associated genes (1):
- Trs20 (TRAPP subunit 20): implicated via orthology, IEA based on TRAPPC2 (Hsa), TRS20 (Sce)

Disease: X-linked spondyloepiphyseal dysplasia tarda
A spondyloepiphyseal dysplasia that is characterized by impaired growth of bones of the spine and the ends of long bones in the arms and legs and has material basis in mutation in the SEDL gene on chromosome Xp22.
Identifier: DOID:0080362
Synonyms: SED tarda, X-linked; X-linked SED; X-linked SEDT
Parent terms: is a spinal disease; is a X-linked recessive disease; is a spondyloepiphyseal dysplasia tarda
